Kinase: FLT3 (fms related receptor tyrosine kinase 3)
Species: Homo sapiens
Database: KEA3, PhosD.All library
Content: substrates predicted by PhosD

Predicted substrates (119):
- MAPK8 (mitogen-activated protein kinase 8)
- DAG1 (dystroglycan 1)
- NTRK3 (neurotrophic receptor tyrosine kinase 3)
- CEACAM1 (CEA cell adhesion molecule 1)
- EPOR (erythropoietin receptor)
- VAV1 (vav guanine nucleotide exchange factor 1)
- KDR (kinase insert domain receptor)
- MAPKAPK2 (MAPK activated protein kinase 2)
- IRS1 (insulin receptor substrate 1)
- SOS1 (SOS Ras/Rac guanine nucleotide exchange factor 1)
- CD3E (CD3 epsilon subunit of T-cell receptor complex)
- EPS8 (EGFR pathway substrate 8, signaling adaptor)
- PDGFRB (platelet derived growth factor receptor beta)
- SRC (SRC proto-oncogene, non-receptor tyrosine kinase)
- FCGR1A (Fc gamma receptor Ia)
- SOCS2 (suppressor of cytokine signaling 2)
- SGK3 (serum/glucocorticoid regulated kinase family member 3)
- IL6ST (interleukin 6 cytokine family signal transducer)
- PTPN6 (protein tyrosine phosphatase non-receptor type 6)
- ITGB4 (integrin subunit beta 4)
- INSR (insulin receptor)
- STAT5A (signal transducer and activator of transcription 5A)
- STAT5B (signal transducer and activator of transcription 5B)
- GRB2 (growth factor receptor bound protein 2)
- SGK1 (serum/glucocorticoid regulated kinase 1)
- INPPL1 (inositol polyphosphate phosphatase like 1)
- FCGR3A (Fc gamma receptor IIIa)
- LTK (leukocyte receptor tyrosine kinase)
- DOK2 (docking protein 2)
- PTPN11 (protein tyrosine phosphatase non-receptor type 11)
- AXL (AXL receptor tyrosine kinase)
- RET (ret proto-oncogene)
- CSK (C-terminal Src kinase)
- IGF1R (insulin like growth factor 1 receptor)
- SH2B2 (SH2B adaptor protein 2)
- TEC (tec protein tyrosine kinase)
- GRB7 (growth factor receptor bound protein 7)
- INPP5D (inositol polyphosphate-5-phosphatase D)
- FYN (FYN proto-oncogene, Src family tyrosine kinase)
- ERBB2 (erb-b2 receptor tyrosine kinase 2)
- IL4R (interleukin 4 receptor)
- PLCG2 (phospholipase C gamma 2)
- FCGR2B (Fc gamma receptor IIb)
- TEK (TEK receptor tyrosine kinase)
- SOCS1 (suppressor of cytokine signaling 1)
- MAPK1 (mitogen-activated protein kinase 1)
- NTRK2 (neurotrophic receptor tyrosine kinase 2)
- HSP90AA1 (heat shock protein 90 alpha family class A member 1)
- RPS6KB1 (ribosomal protein S6 kinase B1)
- PRKDC (protein kinase, DNA-activated, catalytic subunit)
- RASA1 (RAS p21 protein activator 1)
- MET (MET proto-oncogene, receptor tyrosine kinase)
- ABL1 (ABL proto-oncogene 1, non-receptor tyrosine kinase)
- NTRK1 (neurotrophic receptor tyrosine kinase 1)
- SOS2 (SOS Ras/Rho guanine nucleotide exchange factor 2)
- PTK2 (protein tyrosine kinase 2)
- BCR (BCR activator of RhoGEF and GTPase)
- CRK (CRK proto-oncogene, adaptor protein)
- LCK (LCK proto-oncogene, Src family tyrosine kinase)
- SYK (spleen associated tyrosine kinase)
- CSF2RB (colony stimulating factor 2 receptor subunit beta)
- GHR (growth hormone receptor)
- CSF1R (colony stimulating factor 1 receptor)
- DOK1 (docking protein 1)
- CBL (Cbl proto-oncogene)
- CBLB (Cbl proto-oncogene B)
- ERBB3 (erb-b2 receptor tyrosine kinase 3)
- MAP4K1 (mitogen-activated protein kinase kinase kinase kinase 1)
- MAPK6 (mitogen-activated protein kinase 6)
- EPHA2 (EPH receptor A2)
- SHC1 (SHC adaptor protein 1)
- IL2RB (interleukin 2 receptor subunit beta)
- MAPK14 (mitogen-activated protein kinase 14)
- PIK3R1 (phosphoinositide-3-kinase regulatory subunit 1)
- ZAP70 (zeta chain of T cell receptor associated protein kinase 70)
- LYN (LYN proto-oncogene, Src family tyrosine kinase)
- CD22 (CD22 molecule)
- ILK (integrin linked kinase)
- KIT (KIT proto-oncogene, receptor tyrosine kinase)
- MPL (MPL proto-oncogene, thrombopoietin receptor)
- CRKL (CRK like proto-oncogene, adaptor protein)
- ERBB4 (erb-b2 receptor tyrosine kinase 4)
- PDK2 (pyruvate dehydrogenase kinase 2)
- PRKCD (protein kinase C delta)
- PIK3C2B (phosphatidylinositol-4-phosphate 3-kinase catalytic subunit type 2 beta)
- FCGR2A (Fc gamma receptor IIa)
- MST1R (macrophage stimulating 1 receptor)
- SH3BP2 (SH3 domain binding protein 2)
- GRAP (GRB2 related adaptor protein)
- PIK3R2 (phosphoinositide-3-kinase regulatory subunit 2)
- PDK1 (pyruvate dehydrogenase kinase 1)
- DDR1 (discoidin domain receptor tyrosine kinase 1)
- VAV3 (vav guanine nucleotide exchange factor 3)
- PTK2B (protein tyrosine kinase 2 beta)
- CBLC (Cbl proto-oncogene C)
- LRRK1 (leucine rich repeat kinase 1)
- PLCG1 (phospholipase C gamma 1)
- IRS2 (insulin receptor substrate 2)
- IL2RG (interleukin 2 receptor subunit gamma)
- JAK2 (Janus kinase 2)
- SPTBN1 (spectrin beta, non-erythrocytic 1)
- GRAP2 (GRB2 related adaptor protein 2)
- GAB1 (GRB2 associated binding protein 1)
- PRKCA (protein kinase C alpha)
- ARAP1 (ArfGAP with RhoGAP domain, ankyrin repeat and PH domain 1)
- SLA (Src like adaptor)
- GAB2 (GRB2 associated binding protein 2)
- NCK1 (NCK adaptor protein 1)
- HSP90AB1 (heat shock protein 90 alpha family class B member 1)
- DNM2 (dynamin 2)
- PKN2 (protein kinase N2)
- LCP2 (lymphocyte cytosolic protein 2)
- DDR2 (discoidin domain receptor tyrosine kinase 2)
- FLT4 (fms related receptor tyrosine kinase 4)
- FLT1 (fms related receptor tyrosine kinase 1)
- ALK (ALK receptor tyrosine kinase)
- FLT3 (fms related receptor tyrosine kinase 3)
- PKN1 (protein kinase N1)
- EGFR (epidermal growth factor receptor)
